hsa-miR-622
Homo sapiens, Harmonizome dataset TargetScan Predicted Nonconserved microRNA Targets

microRNA 622. microRNAs (miRNAs) are short (20-24 nt) non-coding RNAs that are involved in post-transcriptional regulation of gene expression in multicellular organisms by affecting both the stability and translation of mRNAs. miRNAs are transcribed by RNA polymerase II as part of capped and polyadenylated primary transcripts (pri-miRNAs) that can be either protein-coding or non-coding. The primary transcript is cleaved by the Drosha ribonuclease III enzyme to produce an approximately 70-nt stem-loop precursor miRNA (pre-miRNA), which is further cleaved by the cytoplasmic Dicer ribonuclease to generate the mature miRNA and antisense miRNA star (miRNA*) products. The mature miRNA is incorporated into a RNA-induced silencing complex (RISC), which recognizes target mRNAs through imperfect base pairing with the miRNA and most commonly results in translational inhibition or destabilization of the target mRNA. The RefSeq represents the predicted microRNA stem-loop. [provided by RefSeq, Sep 2009] (NCBI Entrez Gene Database, 693207)

Link: http://www.targetscan.org/cgi-bin/targetscan/vert_70/targetscan.cgi?mirg=hsa-miR-622
Set type: microRNA
Association: target gene-microRNA associations predicted using nonconserved miRNA seed sequences
Measurement: association by computational motif search

Genes (418):
USP44, PKHD1, MIER1, BOD1, IFT70A, DUS4L, NPM1, TMEM14B, ERP29, FKTN, AMPH, MORC3, GPATCH1, HOXA9, PGD, KHDRBS2, E2F8, LMO2, ELF1, RPS29, ZBTB5, PRKAR2B, DSEL, TMEM14C, TCAIM,
H2BC21, APOBEC3A, PLEKHG7, CDK9, SMARCAD1, VCF1, MARCHF1, PCED1B, JRKL, MTRF1, ZDHHC3, NUAK1, BNIP3, MAPKAPK3, PPP3R1, DCUN1D1, LAMA2, LONRF2, USP48, DIO3, JADE1, SP4, PAN2, RIOK2, PRLR,
SKP1, LRCH2, PIWIL3, MBTPS1, SLAMF1, ATF2, RBP7, CASR, DYRK4, CCL3L3, SLC35B4, CCL3L1, RTN4, CHTF18, AGPAT4, CCL3, CUBN, CD276, KCNN3, PDE11A, FHOD3, ITGB5, PTEN, LINC01205, FPGS,
TRAPPC8, CYB561A3, LRIT3, UBE2Q2, TRIT1, ALS2CL, SRSF3, SAA2, ZNF706, TMEM176A, FOLR2, RPP14, BCAS4, PEAR1, FDX1, INSIG2, AIMP1, MINDY1, ATF6, AACS, IL22RA2, OSBPL11, GTF3C1, APOC2, TUT4,
ADAMTSL4, ANGPT2, LRFN5, SNED1, ST8SIA3, OSBPL1A, TTC22, LMAN1, KLHL4, CNIH3, CD247, ST20-MTHFS, MRPS27, ETFBKMT, NSD2, MTHFS, LRRC61, STX18, RNF215, LRRC27, HEMK2, ELOVL2, CD84, CNNM2, TRIM25,
OR13A1, MAP6, MECOM, DOCK8-AS1, GAB4, PATZ1, UQCRFS1, DTX4, BCL10, SNX20, KCNJ8, ISY1, RILPL2, NUP50, CLPB, ANKRD20A3P, PNN, FGD2, ATP2A3, SMOC2, DOT1L, FLOT1, ZNF12, DGKB, MYH9,
C9orf72, CD200, PPM1E, KIAA0586, PABPC1L2A, TDRD9, UBL4B, S1PR3, CBLN2, ATP8B4, LOC100287036, LY6K, PDF, MTR, SLC25A26, SLC17A7, CDC42EP3, AQP8, SLC25A38, ZNF248, CTNNA1, PDE4DIP, CLK1, ARIH1, NFS1,
KIF1B, ITGA4, TESPA1, CSF2RB, LEPR, PRR5L, PCTP, PTGES, ZNF518B, LRRC10, RBM3, ATE1, TMOD1, RHBDL3, TRDMT1, PDCD1LG2, TMEM238, RAB31, CLEC4F, SLC39A12, PRKAR2A, TTC19, CFAP57, MMP16, ADNP2,
ST6GALNAC3, PI4KB, IRX1, SPRY3, CCR5, RGS20, SH2D4B, MYLIP, SLC28A3, SIM2, CHSY1, ZNF48, ADIPOQ, SIRT5, TSEN15, WIPF1, BMX, ATG12, ABCC9, SHTN1, HIRA, TBC1D5, ESRRG, VTA1, GNL3,
MAP7, EIF4E1B, TMEM255A, FPR3, ZBTB14, NR3C1, KRTAP13-2, C5orf47, PRRC2B, SMCO1, SUV39H1, RRAGD, ZBTB7B, MAP1A, XRCC3, GHR, SLC39A14, FSAF1, NUDT16, G3BP1, PAFAH2, RILPL1, RGS1, SFRP2, SLC38A2,
ATP5MGL, PCDH15, COG8, CCNJ, COTL1, CFHR5, TPD52, TECPR2, WFDC8, SEH1L, NPY1R, PARP6, PKD1L1, PRDM4, MBD1, CTSC, INIP, WSB1, PHTF2, TRPM6, CTDSPL, RHD, UBE2J1, GALNT10, FAM110C,
OSMR, NEDD4L, DPP10, TAF7, CCDC86, IRF2, GSTM5, CCNG1, ACBD5, EPHA7, FCGR2B, MEX3A, POLR2H, CLDN5, NDRG3, ARID4B, HTRA4, ADCYAP1R1, SLC37A1, CHMP3, MYH11, USP10, RAB28, BST1, LRAT,
PDE7A, CSRNP3, LYZ, LSM1, HYAL1, API5, DYNC1LI2, SH2D7, RAB25, ACAT1, ALCAM, RBSN, FABP2, RNF103-CHMP3, DISC1, PRRX1, MRPL9, CERT1, SDCBP2, CHRFAM7A, BCAT1, SNRNP40, IFI44L, SIRPB1, ROCK2,
ZNF234, ERCC6, MYL12B, U2SURP, HBEGF, HEATR1, FGF3, DDX51, RB1, PRSS8, AXIN2, MYO5C, RRN3, ALDH4A1, LYRM7, GP5, PSMD13, CHDH, ADM2, FAM13B, MUCL3, MTRNR2L7, GALNT15, GSE1, CWC27,
BMP4, SLC60A1, STX7, HLA-DQB1, SLC7A6OS, UQCR11, AQP5, CYTH3, ERP44, SLC11A2, CYSLTR2, PRF1, SPTBN1, CDH5, WSCD1, PRR23C, LAMC2, COX20, SRFBP1, AKAP7, LCT, NIT1, MAPK1, PAPLN, KRAS,
DCDC1, NT5DC3, PAX1, SLC15A5, YWHAG, KSR1, TOMM34, CEP19, ATP1B3, UBE2L6, SFRP1, TNFRSF9, MTCL1, CNP, SLFN5, ZNF561-AS1, LAIR1, SUCO, METTL15, EP400, EGFR, TAGAP, LSS, KLF9, EPB41L5,
GPR137B, VMA21, GABPB1, RBMS1, GLIS3, IL16, FBXO22, NUTM2G, TCIM, RGS4, RAD21, C15orf62, PEX19, ATXN1, RALGPS2, GALNT14, SLC14A1, PGRMC2
